Organism: Homo sapiens
Source: Harmonizome dataset MW Enzyme Metabolite Associations
Set type: metabolite
Association: protein-metabolite associations from low-throughput or high-throughput metabolomics studies
Measurement: association by data aggregation

Genes (24):
AKR1C3, AKR1D1, CYP19A1, HSD17B3, HSD17B6, HSD3B1, HSD3B2, SRD5A1, SRD5A2, SRD5A3, UGT1A10, UGT1A4, UGT1A6, UGT1A7, UGT1A8, UGT1A9, UGT2A1, UGT2A2, UGT2B10, UGT2B15, UGT2B17, UGT2B28, UGT2B4, UGT2B7

Set: Testosterone
An androstanoid having 17beta-hydroxy and 3-oxo groups, together with unsaturation at C-4-C-5.. (Chemical Entities of Biological Interest Ontology, CHEBI_17347)
Link: https://www.kegg.jp/entry/C00535
